Organism: Rattus norvegicus
Source: Gene Ontology annotations
Aspect: biological process
Evidence codes: ISO sequence orthology

Genes annotated directly (1):
- Cd300a (Cd300a molecule): involved in, ISO

Further genes annotated to more specific terms (1):
- Ptger4 (prostaglandin E receptor 4)

GO term: negative regulation of eosinophil migration
Any process that stops, prevents or reduces the frequency, rate or extent of eosinophil migration.
Identifier: GO:2000417
Parent terms: is a negative regulation of leukocyte migration; is a regulation of eosinophil migration
Regulates: negatively regulates eosinophil migration
Child terms with annotated genes: negative regulation of eosinophil extravasation (1)
